Organism: Drosophila melanogaster
Source: FlyBase gene groups

Proteasome alpha subunits (PSM20SA) (12):
Prosalpha1, Prosalpha1R, Prosalpha2, Prosalpha3, Prosalpha3T, Prosalpha4, Prosalpha4T1, Prosalpha4T2, Prosalpha5, Prosalpha6, Prosalpha6T, Prosalpha7

Proteasome non-catalytic beta subunits (PSM20SB-NC) (6):
Prosbeta4, Prosbeta4R1, Prosbeta4R2, Prosbeta3, Prosbeta7, Prosbeta6

Gene group: Threonine-type non-peptidase homologs (T-NPH)
Identifier: FBgg0001485
Parent terms: subgroup of Non-peptidase homologs (NPH)
Child terms with annotated genes: Proteasome alpha subunits (PSM20SA) (12); Proteasome non-catalytic beta subunits (PSM20SB-NC) (6)
